Relations of Homo sapiens OCIAD1 in curated interaction databases, through Pathway Commons

OCIAD1 interacts with ABCA2 (BioGRID) [PMID 33961781]; ABCB7 (BioGRID) [PMID 32877691, 33961781]; ABCD3 (BioGRID) [PMID 27499296, 32877691]; ACBD3 (BioGRID) [PMID 32877691]; ACBD5 (BioGRID) [PMID 32877691, 34079125]; AFG3L2 (BioGRID) [PMID 27499296, 32877691]; AIFM1 (IntAct/BioGRID) [PMID 29568061, 34079125]; AK4 (BioGRID) [PMID 33961781]; AKAP1 (BioGRID) [PMID 32877691, 34079125]; AKAP14 (IntAct/BioGRID) [PMID 26186194, 28514442, 33961781]; ALDH3A2 (BioGRID) [PMID 32877691]; ANAPC2 (BioGRID) [PMID 34079125]; APEX1 (BioGRID) [PMID 28986522]; APOO (BioGRID) [PMID 32877691]; AQP12B (BioGRID) [PMID 33961781]; ARF6 (BioGRID) [PMID 34079125]; ARFGEF2 (BioGRID) [PMID 33961781]; ARHGAP1 (BioGRID) [PMID 32877691]; ARL10 (BioGRID) [PMID 35844135]; ARMC10 (BioGRID) [PMID 32877691]; ARMCX2 (BioGRID) [PMID 32877691]; ARMCX3 (BioGRID) [PMID 32877691]; ARMCX4 (BioGRID) [PMID 32877691]; ASMTL (BioGRID) [PMID 33961781]; ASPH (IntAct/BioGRID) [PMID 32296183].
OCIAD1 interacts with ATAD1 (BioGRID) [PMID 27499296, 32877691]; ATAD3A (BioGRID) [PMID 27499296, 32877691]; ATF7 (IntAct/BioGRID) [PMID 20195357]; ATG12 (BioGRID) [PMID 34079125]; ATG2A (IntAct) [PMID 31412244]; ATM (BioGRID) [PMID 33961781]; ATP5F1C (BioGRID) [PMID 27499296]; ATP5F1E (BioGRID) [PMID 27499296]; ATP5MC1 (BioGRID) [PMID 29937147]; ATP5MK (BioGRID) [PMID 27499296]; ATP5PB (BioGRID) [PMID 31536960]; ATP5PD (BioGRID) [PMID 27499296]; ATP5PF (BioGRID) [PMID 27499296]; ATP5PO (BioGRID) [PMID 27499296]; ATPAF1 (BioGRID) [PMID 32877691]; ATXN10 (BioGRID) [PMID 33961781]; BASP1 (BioGRID) [PMID 32877691]; BAX (BioGRID) [PMID 27499296, 32877691]; BCAP31 (BioGRID) [PMID 34079125]; BCL2L13 (BioGRID) [PMID 32877691]; BICD2 (BioGRID) [PMID 28718761]; BLVRA (BioGRID) [PMID 26186194]; BNIP3L (BioGRID) [PMID 32877691]; BTAF1 (BioGRID) [PMID 33961781]; C19orf25 (BioGRID) [PMID 33961781].
OCIAD1 interacts with C1QBP (BioGRID) [PMID 27499296]; C9orf72 (BioGRID) [PMID 32877691]; CAMLG (IntAct/BioGRID) [PMID 32296183]; CARMIL1 (BioGRID) [PMID 33961781]; CAV1 (BioGRID) [PMID 32877691]; CCDC90B (BioGRID) [PMID 32877691]; CCNF (BioGRID) [PMID 36114006]; CCNL2 (BioGRID) [PMID 33961781]; CDC23 (BioGRID) [PMID 33961781]; CDCA3 (BioGRID) [PMID 32877691]; CFTR (IntAct) [PMID 36012204]; CHCHD3 (BioGRID) [PMID 27499296, 32877691]; CHMP7 (BioGRID) [PMID 32877691]; CISD1 (BioGRID) [PMID 27499296, 32877691]; CKMT1A (BioGRID) [PMID 32877691]; CKMT1B (BioGRID) [PMID 32877691]; CLCC1 (BioGRID) [PMID 32877691]; CLPB (BioGRID) [PMID 27499296, 32877691]; CLTCL1 (BioGRID) [PMID 33961781]; CLU (IntAct/BioGRID) [PMID 28514442]; COA3 (BioGRID) [PMID 31536960]; COG1 (BioGRID) [PMID 33961781]; COG2 (BioGRID) [PMID 33961781]; COG3 (BioGRID) [PMID 33961781]; COG4 (BioGRID) [PMID 33961781].
OCIAD1 interacts with COG5 (BioGRID) [PMID 33961781]; COG6 (BioGRID) [PMID 33961781]; COG7 (BioGRID) [PMID 33961781]; COG8 (BioGRID) [PMID 33961781]; COX14 (IntAct/BioGRID) [PMID 29568061]; COX15 (BioGRID) [PMID 32877691]; COX4I1 (IntAct/BioGRID) [PMID 29568061, 29937147, 32877691, 34079125]; COX5A (BioGRID) [PMID 32877691]; COX6A1 (BioGRID) [PMID 27499296]; COX6C (BioGRID) [PMID 27499296, 31536960]; COX7A2 (BioGRID) [PMID 27499296]; COX7C (BioGRID) [PMID 31536960]; COX8A (BioGRID) [PMID 34079125]; CPQ (BioGRID) [PMID 33961781]; CPVL (IntAct/BioGRID) [PMID 26186194, 28514442, 32877691]; CRYBG3 (BioGRID) [PMID 32877691]; CSTF2T (BioGRID) [PMID 33961781]; CTDNEP1 (IntAct/BioGRID) [PMID 27880917]; CUL1 (BioGRID) [PMID 32877691]; CYB5A (BioGRID) [PMID 32877691]; CYB5B (BioGRID) [PMID 32877691]; CYB5R1 (BioGRID) [PMID 32877691]; CYB5R3 (BioGRID) [PMID 27499296]; DARS2 (BioGRID) [PMID 33961781]; DDX24 (BioGRID) [PMID 32877691].
OCIAD1 interacts with DERL1 (BioGRID) [PMID 32877691]; DIABLO (BioGRID) [PMID 32877691]; DNAJC11 (BioGRID) [PMID 32877691]; DNAJC30 (BioGRID) [PMID 33957083]; DNAJC4 (BioGRID) [PMID 33957083]; DNM1L (BioGRID) [PMID 32877691]; DOCK4 (BioGRID) [PMID 33961781]; DOLK (BioGRID) [PMID 33961781]; DYNC1LI1 (BioGRID) [PMID 28718761]; ECH1 (BioGRID) [PMID 27499296]; EDC4 (BioGRID) [PMID 33961781]; EGLN3 (BioGRID) [PMID 26972000]; EHBP1 (BioGRID) [PMID 32877691]; EIF4G3 (BioGRID) [PMID 33961781]; ELAVL1 (BioGRID) [PMID 22939629]; ERGIC1 (BioGRID) [PMID 34079125]; EVI5 (BioGRID) [PMID 33961781]; EVI5L (BioGRID) [PMID 33961781]; EXD2 (BioGRID) [PMID 32877691]; EXOC3 (BioGRID) [PMID 33961781]; EXOC8 (IntAct/BioGRID) [PMID 28514442, 33961781]; FAF2 (BioGRID) [PMID 32877691]; FAM114A2 (BioGRID) [PMID 33961781]; FAM83B (BioGRID) [PMID 32877691]; FANCC (BioGRID) [PMID 33961781].
OCIAD1 interacts with FASTKD2 (BioGRID) [PMID 33961781]; FBXL4 (BioGRID) [PMID 32877691]; FHIP2A (IntAct) [PMID 34882091]; FHIP2B (IntAct) [PMID 34882091]; FIRRM (BioGRID) [PMID 33961781]; FIS1 (BioGRID) [PMID 32877691]; FKBP7 (IntAct/BioGRID) [PMID 32296183]; FKBP8 (BioGRID) [PMID 32877691]; FLOT1 (BioGRID) [PMID 22939629, 32877691]; FLOT2 (BioGRID) [PMID 32877691]; FUNDC2 (BioGRID) [PMID 27499296, 32877691]; FXYD6 (IntAct/BioGRID) [PMID 32296183]; GBF1 (BioGRID) [PMID 33961781]; GK (BioGRID) [PMID 32877691]; GLE1 (BioGRID) [PMID 29395067]; GNAS (IntAct/BioGRID) [PMID 26186194, 28514442, 33961781]; GNAT2 (IntAct/BioGRID) [PMID 26186194, 28514442, 33961781]; GNB1 (BioGRID) [PMID 32877691]; GNB4 (BioGRID) [PMID 32877691]; GNL3 (BioGRID) [PMID 32877691, 33961781]; GOLGA3 (BioGRID) [PMID 32877691]; GPAM (BioGRID) [PMID 32877691]; GPD2 (BioGRID) [PMID 32877691]; GSDME (BioGRID) [PMID 33961781]; HACD3 (BioGRID) [PMID 32877691].
OCIAD1 interacts with HAX1 (BioGRID) [PMID 32877691]; HIP1R (BioGRID) [PMID 33961781]; HK1 (BioGRID) [PMID 32877691]; HK2 (BioGRID) [PMID 32877691]; HMGCR (BioGRID) [PMID 33961781]; HSCB (IntAct/BioGRID) [PMID 28380382]; HSD17B11 (BioGRID) [PMID 34079125]; HSD3B7 (BioGRID) [PMID 34079125]; HSDL1 (BioGRID) [PMID 32877691]; HSPA1A (BioGRID) [PMID 32687490]; HSPA1B (BioGRID) [PMID 32687490]; HSPA5 (BioGRID) [PMID 31536960]; HSPA7 (BioGRID) [PMID 32687490]; HTRA2 (IntAct/BioGRID) [PMID 31617661]; IDH3G (BioGRID) [PMID 33961781]; IMMP1L (IntAct/BioGRID) [PMID 31617661]; IMMT (BioGRID) [PMID 27499296, 29937147, 32877691]; INF2 (BioGRID) [PMID 32877691]; INSC (BioGRID) [PMID 33961781]; INTS1 (BioGRID) [PMID 33961781]; INTS12 (BioGRID) [PMID 33961781]; INTS2 (BioGRID) [PMID 33961781]; INTS3 (BioGRID) [PMID 33961781]; INTS8 (BioGRID) [PMID 33961781]; IPO5 (BioGRID) [PMID 32877691].
OCIAD1 interacts with IPPK (IntAct/BioGRID) [PMID 28514442, 33961781]; KAT5 (IntAct/BioGRID) [PMID 30021884]; KCNK18 (BioGRID) [PMID 33961781]; KIF16B (BioGRID) [PMID 32877691]; KNTC1 (BioGRID) [PMID 33961781]; KRAS (BioGRID) [PMID 34079125]; KRT5 (BioGRID) [PMID 32877691]; LACTB (BioGRID) [PMID 32877691]; LANCL1 (BioGRID) [PMID 26186194]; LARP4 (BioGRID) [PMID 32877691]; LMAN1 (BioGRID) [PMID 34079125]; LMNB1 (BioGRID) [PMID 32877691]; LONP1 (BioGRID) [PMID 32877691]; LPAR1 (IntAct/BioGRID) [PMID 26186194, 28514442, 33961781]; LRBA (BioGRID) [PMID 33961781]; LRRC49 (BioGRID) [PMID 32877691]; MAD2L2 (IntAct/BioGRID) [PMID 29656893]; MAGED2 (BioGRID) [PMID 33961781]; MAIP1 (BioGRID) [PMID 27499296]; MAPT (IntAct) [PMID 35063084]; MARCHF1 (BioGRID) [PMID 32877691]; MARCHF2 (BioGRID) [PMID 32877691]; MARCHF5 (BioGRID) [PMID 32877691, 34747980]; MARCKS (BioGRID) [PMID 34079125]; MAVS (BioGRID) [PMID 32877691].
OCIAD1 interacts with MAX (BIND) [PMID 12808131]; MCUR1 (BioGRID) [PMID 32877691]; MFF (BioGRID) [PMID 32877691]; MFN2 (BioGRID) [PMID 32877691]; MGST3 (IntAct/BioGRID) [PMID 29568061]; MIGA1 (BioGRID) [PMID 32877691]; MLX (BioGRID) [PMID 32877691]; MMD (IntAct/BioGRID) [PMID 32296183]; MOV10 (BioGRID) [PMID 22658674]; MRPL20 (BioGRID) [PMID 32877691]; MTCH1 (BioGRID) [PMID 32877691]; MTCH2 (BioGRID) [PMID 27499296, 31536960, 32877691]; MTFR1 (BioGRID) [PMID 32877691]; MTFR1L (BioGRID) [PMID 32877691]; MTFR2 (BioGRID) [PMID 32877691]; MTNAP1 (BioGRID) [PMID 32877691]; MTX1 (BioGRID) [PMID 27499296, 32877691]; MTX2 (BioGRID) [PMID 32877691]; MTX3 (BioGRID) [PMID 32877691, 33961781]; MYC (BIND) [PMID 12808131]; MYO19 (BioGRID) [PMID 32877691]; MZT2B (BioGRID) [PMID 33961781]; NBR1 (BioGRID) [PMID 32877691]; NCAPD2 (BioGRID) [PMID 33961781]; NCAPD3 (IntAct) [PMID 29028794].
OCIAD1 interacts with NCAPG (BioGRID) [PMID 33961781]; NCAPH (BioGRID) [PMID 33961781]; NDUFA4 (BioGRID) [PMID 27499296]; NDUFA8 (BioGRID) [PMID 32877691]; NDUFA9 (BioGRID) [PMID 27499296]; NDUFB1 (BioGRID) [PMID 27499296]; NDUFS2 (BioGRID) [PMID 27499296]; NDUFS3 (BioGRID) [PMID 27499296, 29937147, 32877691]; NDUFS8 (BioGRID) [PMID 27499296, 32877691]; NDUFV1 (BioGRID) [PMID 27499296]; NEFL (BioGRID) [PMID 32877691]; NIPSNAP1 (BioGRID) [PMID 32877691]; NME1 (BioGRID) [PMID 32877691]; NME2 (BioGRID) [PMID 32877691]; NME2P1 (BioGRID) [PMID 33961781]; NME3 (BioGRID) [PMID 32877691]; NMRAL1 (BioGRID) [PMID 31796584]; NRDC (BioGRID) [PMID 27499296]; NT5C3A (BioGRID) [PMID 32877691]; NUP155 (BioGRID) [PMID 34079125]; NUP35 (BioGRID) [PMID 32344865]; NUP98 (BioGRID) [PMID 33961781]; NXF1 (BioGRID) [PMID 22658674]; OCIAD2 (BioGRID) [PMID 29743632]; OMA1 (IntAct/BioGRID) [PMID 31617661].
OCIAD1 interacts with OPA1 (BioGRID) [PMID 32877691]; OPTN (BioGRID) [PMID 31723608]; PALD1 (BioGRID) [PMID 32877691]; PAM16 (BioGRID) [PMID 32877691]; PARL (IntAct/BioGRID) [PMID 31617661]; PCBP1 (BioGRID) [PMID 26344197]; PDCL (BioGRID) [PMID 32877691]; PDE2A (BioGRID) [PMID 33087821]; PDXDC1 (BioGRID) [PMID 33961781]; PEX1 (BioGRID) [PMID 32877691]; PEX11B (BioGRID) [PMID 32877691]; PEX13 (BioGRID) [PMID 32877691]; PEX14 (BioGRID) [PMID 32877691, 34079125]; PEX19 (BioGRID) [PMID 32877691]; PEX3 (BioGRID) [PMID 32877691, 34079125]; PEX5 (BioGRID) [PMID 32877691]; PEX6 (BioGRID) [PMID 32877691]; PHB2 (IntAct/BioGRID) [PMID 30021884, 34079125]; PIK3C3 (BioGRID) [PMID 33961781]; PIKFYVE (BioGRID) [PMID 32877691]; PLD6 (BioGRID) [PMID 32877691]; PLGRKT (IntAct/BioGRID) [PMID 29568061]; PMPCB (BioGRID) [PMID 27499296]; POLDIP2 (BioGRID) [PMID 27499296]; PPP4R3A (BioGRID) [PMID 33961781].
OCIAD1 interacts with PRKACA (BioGRID) [PMID 32877691]; PRKAR2A (BioGRID) [PMID 32877691]; PRKAR2B (BioGRID) [PMID 32877691]; PRKCH (BioGRID) [PMID 32877691]; PRR11 (BioGRID) [PMID 32877691]; PTPN1 (BioGRID) [PMID 32877691]; PTRH2 (BioGRID) [PMID 29568061]; PXMP2 (BioGRID) [PMID 34079125]; RAB11A (BioGRID) [PMID 34079125, 37232246]; RAB25 (BioGRID) [PMID 37232246]; RAB2A (BioGRID) [PMID 34079125]; RAB35 (BioGRID) [PMID 34079125]; RAB3B (BioGRID) [PMID 34079125]; RAB3GAP1 (BioGRID) [PMID 32877691]; RAB3GAP2 (BioGRID) [PMID 32877691]; RAB4A (BioGRID) [PMID 34079125]; RAB5A (BioGRID) [PMID 34079125]; RAB5C (IntAct/BioGRID) [PMID 26496610, 34079125]; RAB7A (BioGRID) [PMID 34432599]; RAB9A (BioGRID) [PMID 34079125]; RAC1 (IntAct/BioGRID) [PMID 31980649]; RAC2 (BioGRID) [PMID 31871319]; RALB (IntAct/BioGRID) [PMID 27173435]; RFX1 (BioGRID) [PMID 33961781]; RFX2 (BioGRID) [PMID 33961781].
OCIAD1 interacts with RFX6 (BioGRID) [PMID 33961781]; RGL4 (IntAct/BioGRID) [PMID 26186194, 28514442, 33961781]; RHOA (BioGRID) [PMID 31871319]; RHOG (BioGRID) [PMID 31871319]; RHOT2 (BioGRID) [PMID 32877691]; RIC8B (BioGRID) [PMID 33961781]; RIF1 (BioGRID) [PMID 33961781]; RINT1 (BioGRID) [PMID 33961781]; RMDN2 (BioGRID) [PMID 32877691]; RMDN3 (BioGRID) [PMID 32877691]; RMND1 (BioGRID) [PMID 32877691]; RND2 (BioGRID) [PMID 31871319]; RNF213 (BioGRID) [PMID 32877691]; SAAL1 (BioGRID) [PMID 33961781]; SAMM50 (BioGRID) [PMID 32877691]; SARM1 (BioGRID) [PMID 32877691]; SCCPDH (BioGRID) [PMID 31536960]; SCO1 (IntAct/BioGRID) [PMID 27499296, 29568061]; SCYL2 (BioGRID) [PMID 32877691]; SDHB (BioGRID) [PMID 22939629, 29937147]; SEC22B (BioGRID) [PMID 32877691]; SEC61B (BioGRID) [PMID 31536960, 34079125]; SFXN1 (IntAct/BioGRID) [PMID 29568061, 34079125]; SGSM1 (BioGRID) [PMID 33961781]; SHMT2 (BioGRID) [PMID 22658674].
OCIAD1 interacts with SIRT2 (BioGRID) [PMID 32877691]; SLC25A1 (BioGRID) [PMID 27499296]; SLC25A12 (BioGRID) [PMID 32877691]; SLC25A24 (BioGRID) [PMID 31536960]; SLC25A46 (BioGRID) [PMID 32877691]; SLC25A51 (BioGRID) [PMID 32877691]; SLC30A3 (IntAct/BioGRID) [PMID 32296183, 33961781]; SLC30A9 (BioGRID) [PMID 32877691]; SLC6A8 (BioGRID) [PMID 33961781]; SMC4 (BioGRID) [PMID 33961781]; SMCR8 (BioGRID) [PMID 32877691]; SMPD4 (BioGRID) [PMID 32877691]; SNAP29 (BioGRID) [PMID 32877691]; SNAP47 (BioGRID) [PMID 32877691]; SPAG6 (BioGRID) [PMID 33961781]; SPG7 (BioGRID) [PMID 33961781]; SPTLC1 (BioGRID) [PMID 32877691]; SQSTM1 (BioGRID) [PMID 32877691]; STAG1 (BioGRID) [PMID 33961781]; STAG2 (BioGRID) [PMID 33961781]; STAT3 (BioGRID) [PMID 29743632]; STOML2 (BioGRID) [PMID 27499296]; SURF1 (BioGRID) [PMID 32877691]; SYAP1 (BioGRID) [PMID 32877691]; SYBU (BioGRID) [PMID 32877691].
OCIAD1 interacts with SYCE3 (IntAct/BioGRID) [PMID 28514442, 33961781]; SYMPK (BioGRID) [PMID 33961781]; TACC1 (BioGRID) [PMID 32877691]; TAF1 (BIND) [PMID 12808131]; TARBP1 (BioGRID) [PMID 33961781]; TDRKH (BioGRID) [PMID 32877691]; TECR (BioGRID) [PMID 32877691]; THADA (BioGRID) [PMID 33961781]; THEM6 (BioGRID) [PMID 32877691]; TIMM44 (BioGRID) [PMID 27499296]; TIMM50 (BioGRID) [PMID 27499296]; TIMM8A (BioGRID) [PMID 33961781]; TIMMDC1 (IntAct/BioGRID) [PMID 24344204, 29937147, 32877691]; TMEM135 (BioGRID) [PMID 32877691]; TMEM239 (IntAct/BioGRID) [PMID 32296183]; TMEM63A (BioGRID) [PMID 33961781]; TMEM67 (IntAct/BioGRID) [PMID 26638075]; TMT1A (BioGRID) [PMID 34079125]; TNPO3 (BioGRID) [PMID 33961781]; TOMM20 (IntAct/BioGRID) [PMID 27499296, 29568061]; TOMM22 (IntAct/BioGRID) [PMID 29568061, 32877691]; TOMM40 (BioGRID) [PMID 27499296, 32877691]; TOMM5 (BioGRID) [PMID 27499296]; TOMM70 (BioGRID) [PMID 32877691]; TRABD (BioGRID) [PMID 32877691].
OCIAD1 interacts with TRAK1 (BioGRID) [PMID 32877691]; TRAK2 (BioGRID) [PMID 32877691]; TRIM67 (BioGRID) [PMID 36215168]; TRRAP (BioGRID) [PMID 33961781]; TSC2 (BioGRID) [PMID 33961781]; TTC1 (BioGRID) [PMID 32877691]; TTI2 (BioGRID) [PMID 33961781]; TTK (BioGRID) [PMID 32877691]; TUBGCP3 (BioGRID) [PMID 33961781]; UBC (BioGRID) [PMID 16196087]; UBXN4 (BioGRID) [PMID 32877691]; UNK (BioGRID) [PMID 25737280]; UQCC2 (BioGRID) [PMID 27499296]; UQCRC2 (BioGRID) [PMID 29937147]; URB1 (BioGRID) [PMID 33961781]; USP30 (BioGRID) [PMID 32877691]; USP33 (BioGRID) [PMID 32877691]; USP34 (BioGRID) [PMID 33961781]; UST (IntAct/BioGRID) [PMID 28514442, 33961781]; UTP20 (BioGRID) [PMID 33961781]; VAPA (BioGRID) [PMID 34079125, 34133714]; VDAC1 (BioGRID) [PMID 32877691]; VDAC2 (BioGRID) [PMID 32877691]; VIM (BioGRID) [PMID 32877691]; VPS13A (BioGRID) [PMID 32877691].
OCIAD1 interacts with VPS13D (BioGRID) [PMID 32877691]; VPS33B (BioGRID) [PMID 32877691]; WDR41 (BioGRID) [PMID 32877691]; WDR5 (BioGRID) [PMID 33022573]; WWOX (BioGRID) [PMID 32877691]; XPC (IntAct/BioGRID) [PMID 30021884]; XPO1 (BioGRID) [PMID 26673895]; XPO4 (BioGRID) [PMID 33961781]; XPO6 (BioGRID) [PMID 33961781]; YKT6 (BioGRID) [PMID 32877691]; YME1L1 (BioGRID) [PMID 27499296, 32877691]; ZC3HAV1 (BioGRID) [PMID 32877691]; ZFPL1 (BioGRID) [PMID 34079125]; ZRANB1 (BioGRID) [PMID 35944360]; ZW10 (BioGRID) [PMID 33961781].